tetrahydrofolylpolyglutamate biosynthetic process
Candida albicans SC5314, Gene Ontology annotations

The chemical reactions and pathways resulting in the formation of tetrahydrofolylpolyglutamate, a folate derivative comprising tetrahydrofolate attached to a chain of glutamate residues.

Identifier: GO:0046901
Synonyms: tetrahydrofolate polyglutamylation; tetrahydrofolyl-[Glu](n) biosynthesis; tetrahydrofolyl-[Glu](n) biosynthetic process; tetrahydrofolylpolyglutamate anabolism; tetrahydrofolylpolyglutamate biosynthesis; tetrahydrofolylpolyglutamate formation
Parent terms: is a folic acid-containing compound biosynthetic process; is a tetrahydrofolylpolyglutamate metabolic process
Aspect: biological process
Evidence codes: IBA biological aspect of ancestor

Genes annotated directly (1):
- CAALFM_C204380CA (tetrahydrofolate synthase): involved in, IBA
